# mitochondrial intermembrane space (GO:0005758)

Organism: Caenorhabditis elegans
Source: WormEnrichr library Coexpression Predicted GO Cellular Component 2018
Set type: genes predicted for the term from their co-expression with genes already linked to it

Genes (197):
agt-1, asg-1, atp-5, B0207.7, B0336.13, C05C12.1, C06A8.6, C10G11.8, C11D2.7, C14A4.13, C14B9.10, C14C10.1, C16A3.5, C24D10.6, C25G4.2, C27D6.11, C30F12.2, C34B2.3, C35D10.17, C49C8.1, C50F4.10, C55B7.10, cdc-25.4, coq-3, csn-5,
cup-2, cutc-1, cyn-1, cyn-2, cyn-3, cyn-9, D2045.5, did-2, djr-1.1, dnc-5, dnj-21, elo-8, emg-1, exl-1, exos-1, F21F3.2, F23C8.8, F26A1.3, F26A1.4, F29A7.6, F32B4.2, F33D11.7, F36H12.9, F38E1.3, F40A3.3,
F41G3.5, F53A3.7, F53C3.1, F53E10.6, F54A3.5, F56B3.11, F58F12.1, fis-1, gskl-2, gtf-2H4, his-70, his-74, hpo-18, htas-1, ife-1, K06H7.8, K07F5.15, K09E4.1, K11C4.1, kbp-4, kdp-1, lpd-8, lsm-4, lsm-5, lsm-6,
M05D6.1, M7.7, mai-2, mals-1, moag-4, moma-1, mpc-2, mrpl-10, mrpl-13, mrpl-21, mrpl-23, mrpl-32, mrpl-38, mrpl-41, mrpl-55, mrpl-58, mrps-11, mrps-12, mrps-14, mrps-16, mrps-18.C, mrps-18A, mrps-2, mrps-21, mrps-24,
mrps-25, mrps-26, mrps-28, msd-1, msd-2, msd-4, mutd-1, mxl-1, mxl-2, ndab-1, ndab-2, ndua-12, ndua-2, ndua-7, ndub-8, nduf-5, nduf-6, nduv-2, obr-2, pas-1, pas-2, pas-4, pas-6, prdx-6, psme-3,
R02D3.8, R05D3.6, R119.3, R13H9.6, rab-39, rnf-113, rnf-5, romo-1, rpb-11, rpc-11, rpl-14, rpl-22, rpl-23, rpl-27, rpl-27A, rpl-34, rpl-36, rpl-36A, rpl-38, rps-16, rps-19, rps-29, rps-9, rsp-5, sdhd-1,
set-29, smz-1, smz-2, snr-5, sod-1, spch-1, spch-2, sucl-2, T02H6.11, T05C12.1, T09A5.5, T15B12.2, T26E3.6, T27E9.2, tac-1, taf-13, tag-344, tdpt-1, timm-23, tin-10, ttbk-2.1, ttbk-2.2, tut-1, ubc-14, ubq-2,
ubxn-1, ucr-11, ugtp-1, vps-2, W04C9.2, W04C9.4, Y38H8A.4, Y39B6A.34, Y44A6D.5, Y53F4B.14, Y54E5A.5, Y54G2A.18, Y71G12B.27, Y71H2AM.12, ZC262.5, ZK354.2, ZK354.6, ZK507.3, ZK632.12, ZK666.8, ZK970.8, znf-593
